mitochondrial membrane
Mus musculus, Gene Ontology annotations

Either of the lipid bilayers that surround the mitochondrion and form the mitochondrial envelope.

Identifier: GO:0031966
Parent terms: is a organelle membrane; part of mitochondrial envelope
Child terms with annotated genes: mitochondrial outer membrane (220); mitochondrial inner membrane (569); mitochondrial inner-outer membrane contact site (1)
Aspect: cellular component
Further genes annotated only to more specific terms: 610
Evidence codes: EXP inferred from experiment; IBA biological aspect of ancestor; IDA direct assay; IEA electronic annotation; ISO sequence orthology; ISS sequence or structural similarity

Genes annotated directly (47):
- Bax (BCL2-associated X protein): located in, IDA (part of hepatocyte; part of liver) PMID:11369777; IDA (part of neuron; part of sympathetic nervous system) PMID:11980919; IDA PMID:14614769; ISO
- Selenon (selenoprotein N): is active in, IDA PMID:32661288
- Pgam5 (phosphoglycerate mutase family member 5): is active in, IDA PMID:19590015
- Atxn3 (ataxin 3): located in, IDA PMID:18353661
- Traf3ip3 (TRAF3 interacting protein 3): located in, ISO PMID:31390091
- Zdhhc8 (zinc finger, DHHC domain containing 8): located in, EXP PMID:18775783; IEA
- Fndc1 (fibronectin type III domain containing 1): located in, ISO PMID:19723622
- Gsdmd (gasdermin D): located in, IDA PMID:37001519; IEA
- Tomm70a (translocase of outer mitochondrial membrane 70A): is active in, IEA; ISO
- Smpd5 (sphingomyelin phosphodiesterase 5): located in, IDA PMID:21183079
- Plscr3 (phospholipid scramblase 3): located in, EXP PMID:21785166; IEA; ISO
- Tomm40 (translocase of outer mitochondrial membrane 40): located in, IDA (part of T cell) PMID:15136728
- Plaat3 (phospholipase A and acyltransferase 3): located in, EXP PMID:33854238; IEA
- Irgm1 (immunity-related GTPase family M member 1): is active in, IDA PMID:24751652 | located in, IEA
- Surf1 (surfeit gene 1): located in, EXP PMID:17210671; IEA
- Cox4i2 (cytochrome c oxidase subunit 4I2): located in, IDA (part of neuron; part of sympathetic nervous system) PMID:11980919; IDA PMID:17923681
- Aqp8 (aquaporin 8): located in, ISS; ISO
- Bcl2l1 (BCL2-like 1): located in, IDA (part of neuron; part of sympathetic nervous system) PMID:11980919; IEA; ISO
- Bnip3 (BCL2/adenovirus E1B interacting protein 3): located in, IDA PMID:10891486; ISS; IEA; ISO
- Bid (BH3 interacting domain death agonist): located in, IDA PMID:10950869; EXP PMID:9727491; EXP PMID:9873064; IEA; 1 more
- Flvcr2 (feline leukemia virus subgroup C cellular receptor 2): located in, EXP PMID:32973183; ISS; IEA; ISO
- Slc22a3 (solute carrier family 22 (organic cation transporter), member 3): located in, IDA PMID:27659446; IEA; ISO
- Atcay (ATCAY kinesin light chain interacting caytaxin): located in, IDA PMID:19861499
- Slc25a1 (solute carrier family 25 (mitochondrial carrier, citrate transporter), member 1): is active in, IEA; ISO
- Abhd6 (abhydrolase domain containing 6): located in, EXP PMID:20657592; IEA
- Ndufs3 (NADH:ubiquinone oxidoreductase core subunit S3): located in, ISS; ISO
- Aifm2 (apoptosis-inducing factor, mitochondrion-associated 2): is active in, IBA | located in, IDA PMID:26689472; IEA; ISO
- Slc25a33 (solute carrier family 25, member 33): located in, IDA PMID:17596519
- mt-Co2 (cytochrome c oxidase II, mitochondrial): is active in, IBA | located in, IEA; ISO
- Bok (BCL2-related ovarian killer): located in, IDA PMID:23429263; IDA PMID:26949185; IEA; ISO
- Tmem14c (transmembrane protein 14C): is active in, IBA | located in, IEA
- Pnpla8 (patatin-like phospholipase domain containing 8): located in, EXP PMID:17213206; EXP PMID:17923475; IEA
- Slc22a4 (solute carrier family 22 (organic cation transporter), member 4): located in, IDA PMID:16729965; IEA; ISO
- Sord (sorbitol dehydrogenase): located in, EXP PMID:18799757; IEA
- Bik (BCL2-interacting killer): located in, EXP PMID:9525867; IEA
- Bak1 (BCL2-antagonist/killer 1): located in, IDA (part of neuron; part of sympathetic nervous system) PMID:11980919
- Ucp2 (uncoupling protein 2 (mitochondrial, proton carrier)): located in, IDA PMID:34644537
- Bcl2l2 (BCL2-like 2): located in, IDA (part of neuron; part of sympathetic nervous system) PMID:11980919; IEA; ISO
- Mavs (mitochondrial antiviral signaling protein): is active in, ISO | located in, ISO
- Flvcr1 (feline leukemia virus subgroup C cellular receptor 1): located in, EXP PMID:23187127; IDA PMID:23187127; IEA; ISO | is active in, IDA PMID:23187127
- Bcl2 (B cell leukemia/lymphoma 2): located in, IDA (part of neuron; part of sympathetic nervous system) PMID:11980919; IEA
- Cox4i1 (cytochrome c oxidase subunit 4I1): located in, IDA PMID:17923681; IEA; ISO
- Fzd9 (frizzled class receptor 9): located in, ISS
- Slc9b2 (solute carrier family 9, subfamily B (NHA2, cation proton antiporter 2), member 2): located in, EXP PMID:17988971; ISS; ISO
- Alpl (alkaline phosphatase, liver/bone/kidney): is active in, IDA PMID:33981039 | located in, IEA
- Slc25a4 (solute carrier family 25 (mitochondrial carrier, adenine nucleotide translocator), member 4): located in, ISS
- Ogdh (oxoglutarate (alpha-ketoglutarate) dehydrogenase (lipoamide)): located in, ISS

Genes annotated directly: located in, ISO; IEA (9):
Etfdh, Elk1, Gabbr1, Acadm, Nrgn, Cfl1, Ivd, Aldh18a1, Uqcrfs1

Genes annotated directly: located in, IEA; ISO (35):
Abcb10, Abcb7, Acad11, Acad9, Acadvl, Atp5f1b, Becn1, Cox5a, Cox6a1, Cox6b1, Cox6c, Cox7c, Cyb5r3, Fkbp8, Ghitm, Ikbke, Lrrk2, Lyrm7, Map1lc3b, mt-Co1, mt-Co3, mt-Nd1, Ndufa1, Ndufa13, Ndufa2,
Ndufa6, Ndufa9, Ndufaf4, Ndufb6, Oma1, Prkca, Rcc1l, Slc25a2, Tmem126b, Vdac1

Genes annotated directly: colocalizes with, IEA | located in, ISO (4):
Calm1, Calm2, Calm3, Dnm1l

Genes annotated directly: located in, IEA (43):
Abcb8 Akap1 Atg5lrt Atp5mc1 Atp5mc2 Atp5mc3 Bcl2l13 Card19 Coq10a Coq10b Cox10 Cox16 Cyp11b1 Cyp27b1 Gsdma3 Higd1a Higd2a Hsd3b1 Hsd3b3 Hsd3b4 Hsd3b5 Hsd3b6 Hsd3b9 Htra2 Kmo
Letm2 Letmd1 Mapk8ip1 mt-Atp8 Ndufab1 Pemt Pln Rab11fip5 Serac1 Slc25a27 Slc25a44 Slc27a3 Smcp Stard13 Timm21 Timmdc1 Tmem135 Tspo

Genes annotated directly: located in, ISS; IEA; ISO (45):
1600014C10Rik, Abcd1, Abcg2, Afg1l, Agk, Antkmt, Atp5mj, Atp5mk, Atpsckmt, Bnip1, Cebpzos, Clu, Coq8a, Coq8b, Dars2, Degs1, Fam162a, Gper1, Kif28, Micu1, Ngrn, Ogt, Oxa1l, Pla2g4b, Pla2g4c,
Ppox, Rars2, Reep1, Rnf5, Sfxn3, Slc25a15, Slc25a19, Slc25a48, Slc29a3, Slc30a9, Slc39a9, Slc8b1, Slmap, Stx17, Tmx1, Tmx2, Trak1, Ubiad1, Vps13a, Vrk2

Genes annotated directly: located in, ISS; IEA (13):
Atg9a, Bltp1, Bltp2, Canx, Ccdc90b, Gramd4, Hkdc1, Hsd3b2, Nrp1, Rab7, Rhbdd1, Tmco1, Tug1

Genes annotated directly: located in, ISO (24):
- Abcg3 (ATP binding cassette subfamily G member 3)
- Acadl (acyl-Coenzyme A dehydrogenase, long-chain)
- Acads (acyl-Coenzyme A dehydrogenase, short chain)
- Acsl4 (acyl-CoA synthetase long-chain family member 4)
- Anxa1 (annexin A1)
- Clic1 (chloride intracellular channel 1)
- Cox5b (cytochrome c oxidase subunit 5B)
- Cox7b (cytochrome c oxidase subunit 7B)
- Cox8a (cytochrome c oxidase subunit 8A)
- Coxfa4 (cytochrome c oxidase associated subunit FA4)
- Crls1 (cardiolipin synthase 1)
- Degs1l (delta 4-desaturase, sphingolipid 1 like)
- Fech (ferrochelatase)
- Gpam (glycerol-3-phosphate acyltransferase, mitochondrial)
- Haao (3-hydroxyanthranilate 3,4-dioxygenase)
- Ifi27 (interferon, alpha-inducible protein 27)
- Lyn (Lyn proto-oncogene, Src family tyrosine kinase)
- Mff (mitochondrial fission factor)
- Neu4 (sialidase 4)
- Nme2 (NME/NM23 nucleoside diphosphate kinase 2)
- Pafah2 (platelet-activating factor acetylhydrolase 2)
- Plcd1 (phospholipase C, delta 1)
- Snph (syntaphilin)
- Vdac2 (voltage-dependent anion channel 2)

Genes annotated directly: is active in, IBA (6):
Sdhb, Cox7a2l, Opa1, Slc25a28, Slc25a37, Cox7a1

Genes annotated directly: is active in, IBA | located in, ISO (4):
Cox7a2, Ifi27l2b, Ifi27l2a, Tafazzin

Genes annotated directly: is active in, IBA | located in, ISS; IEA; ISO (6):
Nat8l Plekhn1 Rnf144b Smim30 Tmem14a Tmem70

Shown not to apply (1):
- Slc9b2 : located in, IDA PMID:23720317
